# actin cytoskeleton

Organism: Gallus gallus
Source: Gene Ontology annotations
Aspect: cellular component
Evidence codes: IBA biological aspect of ancestor; IDA direct assay; IEA electronic annotation; ISS sequence or structural similarity

The part of the cytoskeleton (the internal framework of a cell) composed of actin and associated proteins. Includes actin cytoskeleton-associated complexes.

Genes annotated directly (12):
- ACTB (actin, beta): is active in, IBA | located in, ISS
- ACTN4 (actinin, alpha 4): colocalizes with, IEA | located in, IEA
- AKAP13 (A-kinase anchoring protein 13): colocalizes with, IBA
- DNAJC24 (DnaJ heat shock protein family (Hsp40) member C24): is active in, IEA
- MYH9 (myosin, heavy chain 9, non-muscle): located in, IEA; ISS PMID:1912569
- MYLK3 (myosin light chain kinase 3): colocalizes with, IBA
- PDLIM3 (PDZ and LIM domain 3): located in, IDA (part of fibroblast) PMID:10506181
- PDLIM7 (PDZ and LIM domain 7): located in, IDA PMID:18160705
- TBX5 (T-box 5): located in, IDA PMID:18160705
- TPM1 (tropomyosin 1): located in, ISS
- TPM2 (tropomyosin 2): located in, ISS
- VCL (vinculin): located in, IDA (part of fibroblast) PMID:10506181; IEA

Genes annotated directly: is active in, IBA (42):
- TRIOBP (TRIO and F-actin binding protein)
- LOC121108491 (unconventional myosin-Vb-like)
- MYO1G (myosin IG)
- HAX1 (HCLS1 associated protein X-1)
- MYO1H (myosin IH)
- ACTC1 (actin alpha cardiac muscle 1)
- ACTA1 (actin alpha 1, skeletal muscle)
- LOC107049128 (actin-85C-like)
- VILL (villin like)
- CNN1 (calponin 1)
- A0A8V1AAM6
- PARVG (parvin gamma)
- ACTG1L (actin gamma 1 like)
- TAGLN2 (transgelin 2)
- DMTN (dematin actin binding protein)
- MYO5C (myosin VC)
- ACTG1 (actin gamma 1)
- MYO1C (myosin IC)
- ACTBL2 (actin, beta-like 2)
- SYNPO2L (synaptopodin 2 like)
- MYO19 (myosin XIX)
- FLII (FLII, actin remodeling protein)
- SCIN (scinderin)
- ACTG2 (actin, gamma 2, smooth muscle, enteric)
- TAGLN3 (transgelin 3)
- MYO5B (myosin VB)
- CNN2 (calponin 2)
- MYO1E (myosin IE)
- ARHGAP36 (Rho GTPase activating protein 36)
- MYO1B (myosin IB)
- VIL1 (villin 1)
- SYNPO2 (synaptopodin 2)
- MYO1F (myosin IF)
- MTSS1L (MTSS1L, I-BAR domain containing)
- A0A8V1ADX9
- LIMD2 (LIM domain containing 2)
- ESPN (espin)
- CAPG (capping actin protein, gelsolin like)
- LOC101749463 (uncharacterized LOC101749463)
- A0A8V0Y055
- ABLIM3 (actin binding LIM protein family member 3)
- A0A8V1A154

Genes annotated directly: colocalizes with, IEA (6):
BAIAP2 BAIAP2L1 FER FGR MYL2 PDXP

Genes annotated directly: located in, IEA (66):
PPP1R9A, SMTN, A0A8V0ZUU8, AFAP1, PPP1R19L, NEXN, CDC42EP1, FKBP15, CDH1, ABL1, SEPTIN14, KLHL2, ARPC1B, ARPC4, SCNN1D, LIMCH1, NCOA5, LMO7, ARPC2, AIF1L, SEPTIN9, DBN1, SEPTIN2, WIPF1, ACTN2,
CDC42EP3, ANLN, DST, ARPC5L, CATIP, A0A8V0ZRK3, SPECC1L, CGNL1, FAM107A, HSPB7, PPP1R19B, TMEM63B, STOML2, CDC42EP4, SWAP70, EZR, ACTN1, GAS2L3, PKNOX2, ABRA, ARPC1A, SEPTIN7, MAEA, SPRY2, FHL2,
ARPC5, TM4SF19, MYLK, ABL2, DAPK1, PRKRIP1, RLTPR, ARSJ, USH1G, MYO3A, CTNNA1, CTNNA2, KPTN, FMN2, SIPA1L1, ADAM17

Genes annotated directly: is active in, IBA | located in, IEA (31):
ABLIM1 PEAK1 FSCN2 OPHN1 PARVA LIMA1 MYOZ2 MYO1A ABLIM2 ARHGAP6 SYNPO GSN MACF1 DSTN MYOZ1 BIN3 FILIP1 SRCIN1 MYO5A TTC17 CALD1 SVIL ARHGAP21 CFL2 PARVB
LUZP1 MYO6 CNN3 MPRIP ACTA2 DENND2A

Further genes annotated to more specific terms (286):
DFNB59, MYRIP, FCHSD1, FCHSD2, PROM1, SPTAN1, DMD, USH2A, DUSP22, RAPGEF3, TUBB3, MYO10, MYO16, ADD2, SH3PXD2B, ENAH, MYLPF, A0A8V1APT6, TENM2, AQP5, FSCN1, EN2, ACTR3, ANXA1, XIRP1,
CTTNBP2, MARCKS, FMN1, SLC9A3R1, ATP6V1A, A0A8V1AFM6, BLOC1S6, ARF6, PROM1L, MESDC1, TWF2, OSBPL3, ENPP7, ABI2, GPM6A, SPTBN5, PLEKHH2, FERMT2, MICALL2, GAS2L2, ASAP1, FZD9, CORO6, SLC38A4, A0A8V0Z2K3,
IFT20, GAP43, TNNI2, CAP1, LOC421441, SPATA13, RTKN, HYAL2, FERMT3, ATP8B1, TNNT2, MYO7B, FBLIM1, FHDC1, EPS8, SHROOM1, PXN, CGN, CORO7, NF2, CIB1, CALM2, CAPZA3, TMOD1, MYL9,
A0A8V0XW03, ITGAV, SAMD14, CIB2, AMN, CUBN, LOC107056280, MYH10, KITLG, GRXCR1, TEK, MYO9B, PLS3, DBNL, CAPZA2, DIAPH2, CDC42BPB, DNALI1, GMFB, DCTN2, LMOD1, RFLNA, PDZD7, MYL4, MYL1,
SHROOM3, FGF13, MYO7A, ANTXR1, MYH11, CORO1B, ACTR10L, AMN1, ZYX, DCTN6, MED28, KIF9, TNNC1, LLGL2, MYL12B, SPECC1, FGD4, HOMER2, ACTR2, PROM2, CSRP1, FARP1, IGF2BP1, DCTN3, CRB1,
CLRN1, MTM1, DLC1, LLGL1, PCDH15, RFLNB, PLS1, CTNNB1, WDR1, WHRN, P29616, SPTB, CDH2, MYO1D, APC2, CORO2A, CAPZB, ITGA3, VPS18, TPM4, DIAPH3, SLC7A5, MLPH, SH3GL1, LOXHD1,
PAK1, PALM, FYN, NEBL, LRRK2, CLDN5, SLC10A2, RHOC, CETN3, MYO7L2, RDX, ABI3, CORO2B, ADGRV1, PPP1R12A, SLC6A6, LANCL2, EVL, DOCK5, COBL, SLC7A11, P13538, MYH1F, BIN2, SPTBN2,
CDC42, SRC, MYH1C, CD2AP, PGM5, DYNC1H1, LPXN, PALLD, IQGAP2, TMSB15B, ADAM8, KAT2B, FOXA1, OSBPL2, MYL6, VANGL2, MYH7B, PDLIM4, ANKS4B, EPS8L2, DIXDC1, DCTN4, CALML3, SHROOM2, RIPOR2,
WDR34, DNAJA3, ITGB1, MYL3, MYO10L, MPP1, POF1B, UNC5C, LOC100857859, LDB3, PTPN12, TNNI1, CDHR2, SHTN1, HIP1, AMOTL2, UTRN, MYL12A, EXOC4, FHL3, TMC1, FHOD1, A0A8V1AK17, PAFAH1B1, ABITRAM,
EEF1A1, SYNE2, PODXL, MYH1B, A0A8V0YDQ8, PDLIM5, MYH7, AMOT, TNNI3, NCKAP1, CALML4, LPP, UBE2K, HCK, TSPEAR, A0A8V0YLL0, PTPRQ, NF2L, RAC1, LMOD3, CARMIL1, SPTBN1, ERMN, TNNC2, CD44,
CCDC102A, CAPZA1, GDPD2, AFAP1L1, JAM3, SH3PXD2A, HIP1R, MYH15, RHOQ, WWOX, MYO9A, LMOD2, MSN, PHLDB2, FZD3, DAG1, FMR1, TNNT3, ACTR1A, SLC2A1, SH2B1, A0A8V0XCG4, ACTR10, ITGB3, CTTN,
USH1C, KRT24, TMOD2, HCLS1, MST1R, A0A8V0YX67, PRKCB, ARPC3, MYO3AL, EPHB1, MYO3B

Identifier: GO:0015629
Parent terms: is a cytoskeleton
Child terms with annotated genes: striated muscle thin filament (14); dynactin complex (7); actin filament (77); Arp2/3 protein complex (9); F-actin capping protein complex (5); myosin complex (56); cortical actin cytoskeleton (57); actin filament bundle (61); actomyosin (57); actin-based cell projection (160); postsynaptic actin cytoskeleton (7); presynaptic actin cytoskeleton (1)
